# 5'-tyrosyl-DNA phosphodiesterase activity

Organism: Dictyostelium discoideum
Source: Gene Ontology annotations
Aspect: molecular function
Evidence codes: IBA biological aspect of ancestor

Catalysis of the hydrolysis of 5'-phosphotyrosyl groups formed as covalent intermediates (in DNA backbone breakage) between DNA topoisomerase II and DNA.

Genes annotated directly (1):
- DDB_G0269692 (hypothetical protein): enables, IBA

Identifier: GO:0070260
Parent terms: is a tyrosyl-DNA phosphodiesterase activity
